Organism: Xenopus tropicalis
Source: Gene Ontology annotations
Aspect: molecular function
Evidence codes: ISS sequence or structural similarity

Genes annotated directly (1):
- abcb6 (ATP binding cassette subfamily B member 6 (LAN blood group)): enables, ISS

Further genes annotated to more specific terms (207):
adgb, akap13, cat, cat.2, cat.3, cblif, cyb561d2, cyb5a, cyb5b, cyb5r4, cyba, cyc1, cycs, cyct, cygb, cyp11a1, cyp11b1, cyp17a1, cyp19a1, cyp1a1, cyp1b1, cyp1c1, cyp1d1, cyp20a1, cyp21a2,
cyp24a1, cyp26a1, cyp26b1, cyp26c1, cyp27a1, cyp27a1.2, cyp27a1.3, cyp27b1, cyp27c1, cyp2a13l, cyp2a6, cyp2a6.10, cyp2a6.11, cyp2a6.12, cyp2a6.13, cyp2a6.2, cyp2a6.3, cyp2a6.4, cyp2a6.5, cyp2a6.6, cyp2a6.7, cyp2a6.8, cyp2a6.9, cyp2ac1, cyp2b6,
cyp2c19, cyp2c37, cyp2c8, cyp2c8.2, cyp2c8l, cyp2d6, cyp2e1.2, cyp2f1, cyp2f1.2, cyp2f1l, cyp2g1, cyp2g1l, cyp2h2, cyp2h2.2, cyp2j2, cyp2j6, cyp2j6l, cyp2k1.2, cyp2k1.3, cyp2k1.4, cyp2k1.5, cyp2k1.6, cyp2k1.7, cyp2k1.8, cyp2k4,
cyp2k4.2, cyp2k4.4, cyp2k6, cyp2k6.2, cyp2k6.3, cyp2k6.4, cyp2r1, cyp2u1, cyp2w1, cyp2w1l, cyp39a1, cyp3a4, cyp3a4.2, cyp3a5, cyp46a1, cyp46a1.2, cyp46a1.3, cyp46a1.4, cyp46a1.6, cyp4b1, cyp4b1.2, cyp4b1.3, cyp4b1.4, cyp4b1.5, cyp4b1.6,
cyp4f2, cyp4f22, cyp4v2, cyp4v2.2, cyp51a1, cyp7a1, cyp7b1, cyp8b1, cyp8b1.2, dgcr8, dop1a, duox1, duox2, epx, fa2h, fads1, flvcr1, flvcr2, gby, gucy1a1, gucy1a2, gucy1b1, gucy1b2, hba-l3, hba-l4,
hba-l5, hba1, hba2, hba3, hba4, hbd, hbe1, hbe1.2, hbg1, hbg2, hbz, hebp1, hebp2, hmox1, hmox2, ido2, LOC100036663, LOC100145285, LOC100145323, LOC100216007, LOC100487054, LOC100487846, LOC100490338, LOC100490986, LOC100491404,
LOC100491603, LOC100491773, LOC100492165, LOC100493841, LOC100494106, LOC100494435, LOC100494741, LOC100494804, LOC100494900, LOC100495200, LOC100495359, LOC100495518, LOC100496967, LOC100497808, LOC100497899, LOC100498621, LOC101731511, LOC101732279, LOC101735171, LOC105945483, LOC105947503, LOC116406634, LOC116406635, LOC116406636, LOC116410450,
MGC108322, MGC69353, MGC69416, mmut, mpo, mt-co1, mtr, ngb, nos1, nos2, nos3, ptgis, ptgs1, ptgs2, pxdn, sdhd, slc48a1, suox, tbxas1, tcn2, tdo2, tpo, XB1001094, XB5745823, XB5761350,
XB5769266, XB5798854, XB5848842, XB5880541, XB5894820, XB5919979, xgb

GO term: tetrapyrrole binding
Binding to a tetrapyrrole, a compound containing four pyrrole nuclei variously substituted and linked to each other through carbons at the alpha position.
Identifier: GO:0046906
Parent terms: is a binding
Child terms with annotated genes: heme binding (203); cobalamin binding (4)
